immunological synapse formation (GO:0001771)
Homo sapiens, miEAA, GO Annotations indirect mature

microRNAs (135):
- hsa-let-7b-5p
- hsa-miR-101-3p
- hsa-miR-122-5p
- hsa-miR-1226-5p
- hsa-miR-1237-5p
- hsa-miR-124-3p
- hsa-miR-1260b
- hsa-miR-1265
- hsa-miR-1321
- hsa-miR-133a-3p
- hsa-miR-1343-5p
- hsa-miR-144-3p
- hsa-miR-148b-3p
- hsa-miR-155-5p
- hsa-miR-190a-3p
- hsa-miR-1914-3p
- hsa-miR-1915-3p
- hsa-miR-192-5p
- hsa-miR-200b-3p
- hsa-miR-200c-3p
- hsa-miR-2115-5p
- hsa-miR-215-5p
- hsa-miR-221-3p
- hsa-miR-222-3p
- hsa-miR-24-3p
- hsa-miR-2467-5p
- hsa-miR-30b-3p
- hsa-miR-3126-5p
- hsa-miR-3144-5p
- hsa-miR-3148
- hsa-miR-3151-5p
- hsa-miR-3152-3p
- hsa-miR-3165
- hsa-miR-3175
- hsa-miR-3185
- hsa-miR-3191-3p
- hsa-miR-335-5p
- hsa-miR-338-3p
- hsa-miR-345-3p
- hsa-miR-363-5p
- hsa-miR-3689d
- hsa-miR-3691-5p
- hsa-miR-3937
- hsa-miR-423-5p
- hsa-miR-4268
- hsa-miR-4300
- hsa-miR-4424
- hsa-miR-4433b-3p
- hsa-miR-4435
- hsa-miR-4447
- hsa-miR-4448
- hsa-miR-4472
- hsa-miR-4488
- hsa-miR-4489
- hsa-miR-4493
- hsa-miR-4510
- hsa-miR-4524a-3p
- hsa-miR-4530
- hsa-miR-4534
- hsa-miR-4536-5p
- hsa-miR-4633-3p
- hsa-miR-4652-5p
- hsa-miR-4672
- hsa-miR-4697-5p
- hsa-miR-4716-3p
- hsa-miR-4725-5p
- hsa-miR-4739
- hsa-miR-4756-5p
- hsa-miR-4779
- hsa-miR-4789-5p
- hsa-miR-4795-5p
- hsa-miR-5194
- hsa-miR-552-3p
- hsa-miR-5591-5p
- hsa-miR-5702
- hsa-miR-574-5p
- hsa-miR-582-5p
- hsa-miR-605-3p
- hsa-miR-6126
- hsa-miR-6127
- hsa-miR-6129
- hsa-miR-6130
- hsa-miR-6133
- hsa-miR-6134
- hsa-miR-615-3p
- hsa-miR-615-5p
- hsa-miR-625-5p
- hsa-miR-6500-5p
- hsa-miR-6504-3p
- hsa-miR-651-3p
- hsa-miR-664b-5p
- hsa-miR-6726-5p
- hsa-miR-6731-5p
- hsa-miR-6734-5p
- hsa-miR-6738-5p
- hsa-miR-6742-5p
- hsa-miR-6745
- hsa-miR-6746-5p
- hsa-miR-6748-5p
- hsa-miR-6756-5p
- hsa-miR-6764-5p
- hsa-miR-6766-5p
- hsa-miR-6768-5p
- hsa-miR-6770-5p
- hsa-miR-6772-3p
- hsa-miR-6783-5p
- hsa-miR-6794-5p
- hsa-miR-6796-5p
- hsa-miR-6798-5p
- hsa-miR-6800-5p
- hsa-miR-6802-5p
- hsa-miR-6810-5p
- hsa-miR-6822-3p
- hsa-miR-6824-5p
- hsa-miR-6830-5p
- hsa-miR-6834-5p
- hsa-miR-6846-5p
- hsa-miR-6848-5p
- hsa-miR-6851-5p
- hsa-miR-6864-5p
- hsa-miR-6875-5p
- hsa-miR-7106-5p
- hsa-miR-7113-5p
- hsa-miR-765
- hsa-miR-766-3p
- hsa-miR-769-3p
- hsa-miR-8065
- hsa-miR-8070
- hsa-miR-8080
- hsa-miR-8085
- hsa-miR-9-5p
- hsa-miR-920
- hsa-miR-92a-2-5p
- hsa-miR-939-5p
- hsa-miR-9500
